# BIOCARTA_BCR_PATHWAY

Organism: Homo sapiens
Source: MSigDB C2, Enrichment Map gene sets

Genes (29):
- BTK (Bruton tyrosine kinase)
- CALM1 (calmodulin 1)
- CD79A (CD79a molecule)
- CD79B (CD79b molecule)
- FOS (Fos proto-oncogene, AP-1 transcription factor subunit)
- GRB2 (growth factor receptor bound protein 2)
- HRAS (HRas proto-oncogene, GTPase)
- JUN (Jun proto-oncogene, AP-1 transcription factor subunit)
- LYN (LYN proto-oncogene, Src family tyrosine kinase)
- MAP2K1 (mitogen-activated protein kinase kinase 1)
- MAP3K1 (mitogen-activated protein kinase kinase kinase 1)
- MAPK14 (mitogen-activated protein kinase 14)
- MAPK3 (mitogen-activated protein kinase 3)
- MAPK8 (mitogen-activated protein kinase 8)
- NFATC1 (nuclear factor of activated T cells 1)
- NFATC2 (nuclear factor of activated T cells 2)
- NFATC3 (nuclear factor of activated T cells 3)
- NFATC4 (nuclear factor of activated T cells 4)
- PLCG1 (phospholipase C gamma 1)
- PPP3CA (protein phosphatase 3 catalytic subunit alpha)
- PPP3CC (protein phosphatase 3 catalytic subunit gamma)
- PRKCA (protein kinase C alpha)
- PRKCB (protein kinase C beta)
- RAC1 (Rac family small GTPase 1)
- RAF1 (Raf-1 proto-oncogene, serine/threonine kinase)
- SHC1 (SHC adaptor protein 1)
- SOS1 (SOS Ras/Rac guanine nucleotide exchange factor 1)
- SYK (spleen associated tyrosine kinase)
- VAV1 (vav guanine nucleotide exchange factor 1)
